Gene set: Eukaryotic Translation Termination R-HSA-72764
Species: Homo sapiens
Database: Enrichr library Reactome 2022
Set type: genes taking part in a curated pathway
Resource: https://reactome.org/download-data

Genes (90):
- TRMT112 (tRNA methyltransferase activator subunit 11-2)
- UBA52 (ubiquitin A-52 residue ribosomal protein fusion product 1)
- RPS15 (ribosomal protein S15)
- GSPT1 (G1 to S phase transition 1)
- RPS13 (ribosomal protein S13)
- RPS27A (ribosomal protein S27a)
- RPL18 (ribosomal protein L18)
- RPS7 (ribosomal protein S7)
- RPL6 (ribosomal protein L6)
- RPL19 (ribosomal protein L19)
- RPL26 (ribosomal protein L26)
- RPL22 (ribosomal protein L22)
- RPL4 (ribosomal protein L4)
- RPL38 (ribosomal protein L38)
- RPL3L (ribosomal protein L3 like)
- RPS25 (ribosomal protein S25)
- RPL7 (ribosomal protein L7)
- RPL5 (ribosomal protein L5)
- RPL39 (ribosomal protein L39)
- RPL22L1 (ribosomal protein L22 like 1)
- RPL34 (ribosomal protein L34)
- RPLP2 (ribosomal protein lateral stalk subunit P2)
- RPL3 (ribosomal protein L3)
- RPL32 (ribosomal protein L32)
- RSL24D1 (ribosomal L24 domain containing 1)
- RPS16 (ribosomal protein S16)
- RPS6 (ribosomal protein S6)
- RPLP0 (ribosomal protein lateral stalk subunit P0)
- RPS12 (ribosomal protein S12)
- RPL14 (ribosomal protein L14)
- RPL35 (ribosomal protein L35)
- RPS3 (ribosomal protein S3)
- RPL21 (ribosomal protein L21)
- RPLP1 (ribosomal protein lateral stalk subunit P1)
- RPS11 (ribosomal protein S11)
- RPS5 (ribosomal protein S5)
- RPL27A (ribosomal protein L27a)
- RPL26L1 (ribosomal protein L26 like 1)
- RPS17 (ribosomal protein S17)
- RPS21 (ribosomal protein S21)
- RPL36AL (ribosomal protein L36a like)
- RPL8 (ribosomal protein L8)
- RPL39L (ribosomal protein L39 like)
- RPS24 (ribosomal protein S24)
- RPS15A (ribosomal protein S15a)
- APEH (acylaminoacyl-peptide hydrolase)
- RPL27 (ribosomal protein L27)
- RPL36 (ribosomal protein L36)
- RPS3A (ribosomal protein S3A)
- HEMK2 (HemK methyltransferase 2, ETF1 glutamine and histone H4 lysine)
- RPSA (ribosomal protein SA)
- RPS19 (ribosomal protein S19)
- RPS8 (ribosomal protein S8)
- MRPL13 (mitochondrial ribosomal protein L13)
- RPL15 (ribosomal protein L15)
- RPL11 (ribosomal protein L11)
- RPS4Y1 (ribosomal protein S4 Y-linked 1)
- RPL37A (ribosomal protein L37a)
- RPS27L (ribosomal protein S27 like)
- RPL35A (ribosomal protein L35a)
- RPL37 (ribosomal protein L37)
- RPL9 (ribosomal protein L9)
- RPL28 (ribosomal protein L28)
- RPS29 (ribosomal protein S29)
- RPS14 (ribosomal protein S14)
- RPL10A (ribosomal protein L10a)
- RPS20 (ribosomal protein S20)
- RPS4Y2 (ribosomal protein S4 Y-linked 2)
- RPL31 (ribosomal protein L31)
- RPL7A (ribosomal protein L7a)
- RPS10 (ribosomal protein S10)
- ETF1 (eukaryotic translation termination factor 1)
- RPS4X (ribosomal protein S4 X-linked)
- RPL41 (ribosomal protein L41)
- RPL13A (ribosomal protein L13a)
- RPS27 (ribosomal protein S27)
- RPL23A (ribosomal protein L23a)
- RPL18A (ribosomal protein L18a)
- RPS2 (ribosomal protein S2)
- RPL29 (ribosomal protein L29)
- RPL36A (ribosomal protein L36a)
- RPL10L (ribosomal protein L10 like)
- GSPT2 (G1 to S phase transition 2)
- RPS28 (ribosomal protein S28)
- RPL30 (ribosomal protein L30)
- RPL23 (ribosomal protein L23)
- RPS23 (ribosomal protein S23)
- FAU (FAU ubiquitin like and ribosomal protein S30 fusion)
- RPL12 (ribosomal protein L12)
- RPS9 (ribosomal protein S9)
